aluminum sulfate
Homo sapiens, Harmonizome dataset CTD Gene-Chemical Interactions

Link: http://ctdbase.org/detail.go?type=chem&acc=C041524
Set type: chemical
Association: gene-chemical associations by manual literature curation
Measurement: association by literature curation

Genes (14):
APP, RELA, IGF1, IL18, MAP2, CASP1, NOS1, IL1B, PML, IGFBP3, MAPT, IGF2, NFKB1, IGFBP4
